# telomere maintenance

Organism: Caenorhabditis elegans
Source: Gene Ontology annotations
Aspect: biological process
Evidence codes: IBA biological aspect of ancestor; IDA direct assay; IEA electronic annotation; IMP mutant phenotype; TAS traceable author statement

Any process that contributes to the maintenance of proper telomeric length and structure by affecting and monitoring the activity of telomeric proteins, the length of telomeric DNA and the replication and repair of the DNA. These processes includes those that shorten, lengthen, replicate and repair the telomeric DNA sequences.

Genes annotated directly (8):
- ceh-37 (Homeobox domain-containing protein;Homeobox protein ceh-37): involved in, TAS PMID:12711598
- cku-70 (Ku domain-containing protein): involved in, IEA; IBA
- cku-80 (ATP-dependent DNA helicase II subunit 2;Ku C-terminal domain-containing protein;Ku_PK_bind domain-containing protein): involved in, IEA; IBA
- clk-2 (Telomere length regulation protein clk-2): involved in, IDA PMID:11696330
- dog-1 (Helicase ATP-binding domain-containing protein): involved in, IMP PMID:12101400
- mrt-2 (Cell cycle checkpoint protein RAD1 homolog mrt-2): involved in, IMP PMID:10646593
- pot-1 (Protection of telomeres homolog 1): involved in, IMP PMID:18329362
- pot-2 (Protection of telomeres homolog 2): involved in, IMP PMID:18329362

Genes annotated directly: involved in, IBA (7):
atl-1, mre-11, mrt-1, rfs-1, rif-1.1, rif-1.2, wrn-1

Genes annotated directly: involved in, IEA (7):
- C11G6.2 (ATP-dependent DNA helicase)
- pif-1 (ATP-dependent DNA helicase;ATP-dependent DNA helicase PIF1)
- rad-50 (DNA repair protein rad-50;Zinc-hook domain-containing protein)
- rtel-1 (Regulator of telomere elongation helicase 1 homolog)
- T19C9.10 (ATP-dependent DNA helicase)
- trt-1 (Telomerase reverse transcriptase)
- Y116F11A.1 (ATP-dependent DNA helicase)

Further genes annotated to more specific terms (4):
garr-1 R03H10.6 R03H10.7 rpa-1

Identifier: GO:0000723
Parent terms: is a DNA metabolic process; is a telomere organization
Child terms with annotated genes: telomere maintenance via recombination (1); telomere maintenance via telomere lengthening (8); telomere capping (1); telomeric loop disassembly (1)
